Organism: Canis lupus familiaris
Source: miRDB v6.0
Method: targets predicted by MirTarget, scored from 50 to 100; a score above 80 is most likely real

Predicted targets, score 80 to 90 (71):
- ADAMTS20 (ADAM metallopeptidase with thrombospondin type 1 motif 20)
- AGO1 (argonaute RISC component 1)
- ANKIB1 (ankyrin repeat and IBR domain containing 1)
- ARHGAP12 (Rho GTPase activating protein 12)
- ATG16L1 (autophagy related 16 like 1)
- ATP6V1B2 (ATPase H+ transporting V1 subunit B2)
- BAG5 (BAG cochaperone 5)
- BLCAP (BLCAP apoptosis inducing factor)
- C28H10orf88 (chromosome 28 C10orf88 homolog)
- CAMTA1 (calmodulin binding transcription activator 1)
- CD36 (CD36 molecule)
- CLCN3 (chloride voltage-gated channel 3)
- CLCN5 (chloride voltage-gated channel 5)
- CMKLR2 (chemerin chemokine-like receptor 2)
- CNOT7 (CCR4-NOT transcription complex subunit 7)
- CTNNA3 (catenin alpha 3)
- DCBLD2 (discoidin, CUB and LCCL domain containing 2)
- EMX2 (empty spiracles homeobox 2)
- EPC2 (enhancer of polycomb homolog 2)
- FOSL1 (FOS like 1, AP-1 transcription factor subunit)
- FOSL2 (FOS like 2, AP-1 transcription factor subunit)
- FOXF2 (forkhead box F2)
- G0S2 (G0/G1 switch 2)
- ING2 (inhibitor of growth family member 2)
- JARID2 (jumonji and AT-rich interaction domain containing 2)
- KIAA1191 (KIAA1191)
- KLF3 (KLF transcription factor 3)
- LARP4 (La ribonucleoprotein 4)
- LDLR (low density lipoprotein receptor)
- LMLN (leishmanolysin like peptidase)
- LOC100685822 (SCAN domain-containing protein 1-like)
- LOC482454 (zinc finger protein 684)
- LRP8 (LDL receptor related protein 8)
- MB21D2 (Mab-21 domain containing 2)
- MBNL1 (muscleblind like splicing regulator 1)
- MET (MET proto-oncogene, receptor tyrosine kinase)
- MFSD6 (major facilitator superfamily domain containing 6)
- MLLT6 (MLLT6, PHD finger containing)
- MS4A7 (membrane spanning 4-domains A7)
- NEK1 (NIMA related kinase 1)
- NSD3 (nuclear receptor binding SET domain protein 3)
- OTUD3 (OTU deubiquitinase 3)
- PAK6 (p21 (RAC1) activated kinase 6)
- PDK1 (pyruvate dehydrogenase kinase 1)
- PDLIM4 (PDZ and LIM domain 4)
- PPARG (peroxisome proliferator activated receptor gamma)
- PTP4A1 (protein tyrosine phosphatase 4A1)
- PXK (PX domain containing serine/threonine kinase like)
- RBBP8 (RB binding protein 8, endonuclease)
- RFX2 (regulatory factor X2)
- RFX7 (regulatory factor X7)
- RNF216 (ring finger protein 216)
- RTCA (RNA 3'-terminal phosphate cyclase)
- SASH1 (SAM and SH3 domain containing 1)
- SLFN14 (schlafen family member 14)
- SMARCD2 (SWI/SNF related, matrix associated, actin dependent regulator of chromatin, subfamily d, member 2)
- SRSF2 (serine and arginine rich splicing factor 2)
- SYT6 (synaptotagmin 6)
- TANC2 (tetratricopeptide repeat, ankyrin repeat and coiled-coil containing 2)
- THOP1 (thimet oligopeptidase 1)
- THSD7A (thrombospondin type 1 domain containing 7A)
- TLCD3A (TLC domain containing 3A)
- TOGARAM1 (TOG array regulator of axonemal microtubules 1)
- UBL3 (ubiquitin like 3)
- UBXN2B (UBX domain protein 2B)
- VPS37A (VPS37A subunit of ESCRT-I)
- WDFY3 (WD repeat and FYVE domain containing 3)
- WEE1 (WEE1 G2 checkpoint kinase)
- WNK1 (WNK lysine deficient protein kinase 1)
- WNT2B (Wnt family member 2B)
- ZFYVE9 (zinc finger FYVE-type containing 9)

Predicted targets, score 90 to 100 (45):
- ABRAXAS2 (abraxas 2, BRISC complex subunit)
- ACBD5 (acyl-CoA binding domain containing 5)
- ACSL4 (acyl-CoA synthetase long chain family member 4)
- ACVR1 (activin A receptor type 1)
- APPL1 (adaptor protein, phosphotyrosine interacting with PH domain and leucine zipper 1)
- CCDC126 (coiled-coil domain containing 126)
- CD302 (CD302 molecule)
- CEP170 (centrosomal protein 170)
- CFL2 (cofilin 2)
- CPEB1 (cytoplasmic polyadenylation element binding protein 1)
- DDHD2 (DDHD domain containing 2)
- DDX6 (DEAD-box helicase 6)
- DGKE (diacylglycerol kinase epsilon)
- ENPP5 (ectonucleotide pyrophosphatase/phosphodiesterase family member 5)
- FMR1 (Fragile X messenger ribonucleoprotein 1)
- GJA1 (gap junction protein alpha 1)
- HHIP (hedgehog interacting protein)
- INSIG1 (insulin induced gene 1)
- JADE1 (jade family PHD finger 1)
- LDAF1 (lipid droplet assembly factor 1)
- LONRF3 (LON peptidase N-terminal domain and ring finger 3)
- MID1IP1 (MID1 interacting protein 1)
- MPHOSPH9 (M-phase phosphoprotein 9)
- MYBL1 (MYB proto-oncogene like 1)
- PAN3 (poly(A) specific ribonuclease subunit PAN3)
- PCSK2 (proprotein convertase subtilisin/kexin type 2)
- PRUNE2 (prune homolog 2 with BCH domain)
- PURA (purine rich element binding protein A)
- RAP2C (RAP2C, member of RAS oncogene family)
- RNF38 (ring finger protein 38)
- SEL1L3 (SEL1L family member 3)
- SERINC3 (serine incorporator 3)
- SH3D19 (SH3 domain containing 19)
- SLAIN1 (SLAIN motif family member 1)
- SLC6A6 (solute carrier family 6 member 6)
- SLMAP (sarcolemma associated protein)
- SNX2 (sorting nexin 2)
- ST18 (ST18 C2H2C-type zinc finger transcription factor)
- STIM2 (stromal interaction molecule 2)
- STX7 (syntaxin 7)
- SYBU (syntabulin)
- TAPT1 (transmembrane anterior posterior transformation 1)
- TBL1XR1 (TBL1X/Y related 1)
- ULK2 (unc-51 like autophagy activating kinase 2)
- ZBTB4 (zinc finger and BTB domain containing 4)

Transcript models since retired from RefSeq, score 80 or more (253):
XM_003433309, XM_003434127, XM_003639578, XM_003640029, XM_003640232, XM_005615833, XM_005616049, XM_005616776, XM_005616777, XM_005616979, XM_005616980, XM_005617273, XM_005617274, XM_005617835, XM_005617876, XM_005617877, XM_005618387, XM_005618389, XM_005618554, XM_005618648, XM_005619519, XM_005619520, XM_005619521, XM_005619522, XM_005619523,
XM_005619524, XM_005620447, XM_005620448, XM_005621830, XM_005621834, XM_005621835, XM_005621871, XM_005622216, XM_005622217, XM_005622630, XM_005623379, XM_005624234, XM_005624236, XM_005624237, XM_005624238, XM_005625130, XM_005625992, XM_005626810, XM_005626811, XM_005626812, XM_005626815, XM_005626816, XM_005627415, XM_005628215, XM_005628218,
XM_005628505, XM_005628506, XM_005629495, XM_005629496, XM_005629935, XM_005630639, XM_005630655, XM_005630656, XM_005630887, XM_005630888, XM_005630889, XM_005630890, XM_005630891, XM_005630892, XM_005630893, XM_005631051, XM_005631052, XM_005631305, XM_005631807, XM_005631982, XM_005632011, XM_005632012, XM_005632013, XM_005632014, XM_005632994,
XM_005633766, XM_005634003, XM_005634577, XM_005634579, XM_005634581, XM_005634582, XM_005634583, XM_005634584, XM_005634585, XM_005634586, XM_005634848, XM_005636171, XM_005637356, XM_005637761, XM_005637968, XM_005638026, XM_005638236, XM_005639335, XM_005639941, XM_005640195, XM_005640228, XM_005640381, XM_005640579, XM_005641246, XM_005641352,
XM_005641353, XM_005641817, XM_014106386, XM_014106546, XM_014106856, XM_014106889, XM_014107565, XM_014107566, XM_014107909, XM_014107910, XM_014107911, XM_014108291, XM_014108325, XM_014108326, XM_014108327, XM_014108328, XM_014108329, XM_014108330, XM_014108331, XM_014108332, XM_014108333, XM_014108334, XM_014108335, XM_014108339, XM_014108340,
XM_014108342, XM_014108345, XM_014108419, XM_014109254, XM_014109255, XM_014109256, XM_014109257, XM_014109258, XM_014109259, XM_014109262, XM_014109263, XM_014109582, XM_014110064, XM_014110380, XM_014110382, XM_014110455, XM_014110568, XM_014110980, XM_014111561, XM_014111758, XM_014112023, XM_014112455, XM_014112459, XM_014112648, XM_014112654,
XM_014113199, XM_014113280, XM_014113708, XM_014113775, XM_014113776, XM_014113891, XM_014113893, XM_014113895, XM_014114195, XM_014114309, XM_014114574, XM_014114774, XM_014114775, XM_014114776, XM_014114777, XM_014114778, XM_014114804, XM_014114958, XM_014114959, XM_014115029, XM_014115237, XM_014115238, XM_014115239, XM_014115243, XM_014115244,
XM_014115698, XM_014116166, XM_014116396, XM_014116403, XM_014117461, XM_014117462, XM_014117503, XM_014117504, XM_014117678, XM_014117861, XM_014117980, XM_014118210, XM_014118487, XM_014118814, XM_014118815, XM_014118816, XM_014118817, XM_014118818, XM_014118819, XM_014118936, XM_014119169, XM_014119389, XM_014119390, XM_014119392, XM_014119401,
XM_014119546, XM_014119551, XM_014119552, XM_014120099, XM_014120136, XM_014120421, XM_014120427, XM_014120704, XM_014120706, XM_014120707, XM_014120708, XM_014120730, XM_014120864, XM_014120865, XM_014120873, XM_014121411, XM_014121436, XM_014121437, XM_014121543, XM_014121701, XM_014121702, XM_014121919, XM_014121920, XM_014122058, XM_014122059,
XM_014122060, XM_014122062, XM_014122063, XM_014122065, XM_014122066, XM_014122067, XM_014122068, XM_014122072, XM_014122073, XM_014122074, XM_014122210, XM_014122827, XM_532310, XM_534280, XM_535606, XM_536035, XM_536887, XM_538509, XM_545071, XM_545567, XM_547247, XM_549615, XM_844926, XM_845104, XM_850902,
XM_857127, XM_861130, XM_861842

microRNA: cfa-miR-130a
